Gene list: tRNA catabolic process (GO:0016078)
Species: Caenorhabditis elegans
Database: WormEnrichr library GO Biological Process GeneRIF
Set type: genes linked to the term through PubMed papers that mention both

Genes (15):
age-1 daf-16 gars-1 gcn-2 hlh-30 let-7 mtcu-1 mtcu-2 mttu-1 prmt-1 prmt-5 rtcb-1 snpc-4 sup-7 xbp-1
